Set: 4-amino-5-(4-methylphenyl)-7-(tert-butyl)pyrazolo(3,4-d)pyrimidine
Species: Homo sapiens
Database: Harmonizome dataset CTD Gene-Chemical Interactions
Link: http://ctdbase.org/detail.go?type=chem&acc=C108123
Set type: chemical
Association: gene-chemical associations by manual literature curation
Measurement: association by literature curation

Genes (40):
- CASP3 (caspase 3)
- JUND (JunD proto-oncogene, AP-1 transcription factor subunit)
- CDKN1A (cyclin dependent kinase inhibitor 1A)
- ANXA1 (annexin A1)
- MAPK3 (mitogen-activated protein kinase 3)
- NCF1 (neutrophil cytosolic factor 1)
- PTK2B (protein tyrosine kinase 2 beta)
- NFKB1 (nuclear factor kappa B subunit 1)
- EGF (epidermal growth factor)
- PRKCD (protein kinase C delta)
- RAP1A (RAP1A, member of RAS oncogene family)
- RHOA (ras homolog family member A)
- RPS6KA1 (ribosomal protein S6 kinase A1)
- TNF (tumor necrosis factor)
- AKT1 (AKT serine/threonine kinase 1)
- CBL (Cbl proto-oncogene)
- JUN (Jun proto-oncogene, AP-1 transcription factor subunit)
- RELA (RELA proto-oncogene, NF-kB subunit)
- PTGS2 (prostaglandin-endoperoxide synthase 2)
- HCK (HCK proto-oncogene, Src family tyrosine kinase)
- ATF2 (activating transcription factor 2)
- CEBPB (CCAAT enhancer binding protein beta)
- MAPK1 (mitogen-activated protein kinase 1)
- ICAM1 (intercellular adhesion molecule 1)
- ATP1A2 (ATPase Na+/K+ transporting subunit alpha 2)
- MAPK9 (mitogen-activated protein kinase 9)
- RAF1 (Raf-1 proto-oncogene, serine/threonine kinase)
- MAPK8 (mitogen-activated protein kinase 8)
- TNFSF11 (TNF superfamily member 11)
- ITGB2 (integrin subunit beta 2)
- IL1B (interleukin 1 beta)
- VCAM1 (vascular cell adhesion molecule 1)
- REL (REL proto-oncogene, NF-kB subunit)
- JUNB (JunB proto-oncogene, AP-1 transcription factor subunit)
- AREG (amphiregulin)
- SRC (SRC proto-oncogene, non-receptor tyrosine kinase)
- CSF1 (colony stimulating factor 1)
- RPS6 (ribosomal protein S6)
- EGFR (epidermal growth factor receptor)
- AGT (angiotensinogen)
